GOCC_MICROVESICLE
Mus musculus, MSigDB 2026.2.Mm, GO cellular component

microvesicle

Exact source: GO:1990742

Members (12):
- Ap3b1 (adaptor-related protein complex 3, beta 1 subunit)
- Ap3d1 (adaptor-related protein complex 3, delta 1 subunit)
- Bloc1s5 (biogenesis of lysosomal organelles complex-1, subunit 5, muted)
- Bloc1s6 (biogenesis of lysosomal organelles complex-1, subunit 6, pallidin)
- Defb1 (defensin beta 1)
- Defb15 (defensin beta 15)
- Defb34 (defensin beta 34)
- Dtnbp1 (dystrobrevin binding protein 1)
- Ppfia3 (protein tyrosine phosphatase, receptor type, f polypeptide (PTPRF), interacting protein (liprin), alpha 3)
- Slc30a3 (solute carrier family 30 (zinc transporter), member 3)
- Snapin (SNAP-associated protein)
- Syt4 (synaptotagmin IV)
